Transcription factor: ZNF35 (zinc finger protein 35) (part 3 of 3)
Species: Homo sapiens
Database: TFLink, small- and large-scale evidence

Targets, continued:
MRPS14, ORMDL1, OS9, ZNF223, DPP8, HELT, PSMB5, ZNF180, ANGEL1, RCAN2, TOM1L2, TMEM127, C1RL, ANTXR1, RSF1, TOMM6, PWWP3A, AREG, LRRC8C, ZNF37A, CCDC142, AP3M2, GLB1, AP3S2, NDUFAF2,
DDX23, TBC1D17, DBI, CDKL4, PINX1, SCAMP1, RPS6KC1, CRKL, ABR, RNF19B, DHDDS, ENTPD2, TBPL1, MTMR9, ZNF589, GLT8D2, JAK1, SFT2D2, APRT, CEP76, ETV1, CUEDC2, GALNTL5, MRPL50, GPKOW,
ZNF417, SRPK1, NTAN1, NCKAP1, SETD1B, CXCL12, LYPD6B, INTS13, AUP1, TRAP1, WDR31, MDM2, LDLR, IRX5, USP25, PACC1, HDDC3, OAZ3, PGRMC2, HLCS, ZNF821, SPNS1, UBXN7, PAQR8, EFCAB5,
DNAJC24, ZNF324, XPO7, TMEM138, PECR, UNC13D, PPIB, LRMDA, RRP36, RAB4B, ANKFY1, WBP11, TRIM13, EED, FAM107B, KRI1, SLC75A1, METTL2B, MORN1, TACC1, ELK4, PIERCE1, LDHA, FBXO28, CSNK1G3,
TASOR2, ZBTB45, ANAPC11, FUCA1, TMEM248, TRPM4, CRIM1, SRXN1, MCM9, ZNF114, FLI1, ATF6, UBE2D3, ATXN2L, EPB41L4A, TJP3, EYA1, AGAP3, ANKRD40, USP39, MIA3, SMARCE1, EIF4E, NNMT, PPP4R1,
FBN2, CDH24, API5, GMNN, CRACR2B, RHBDD1, RHOQ, DUSP6, CST9, ACTG1, AIFM1, ORC6, KIAA1671, KMT2A, DENR, CCT8, TTC21A, MTREX, SOS1, PPP4R2, PPP1R12C, MYOM2, CKLF-CMTM1, NT5DC1, CPE,
ST6GAL1, FLT3, KIF9, ABCF1, GALK2, NUP93, GSDME, RINT1, TMEM51, CDKN2D, CHD1, CEP83, CEP290, NDUFS3, GLS, PTGES2, PRMT2IP, CCDC28A, CSHL1, PCBP2, CGA, MSH3, MED9, FOXC1, JADE1,
ALG6, TRMT5, CDK4, SLC6A17, MDK, DUSP3, SYNGR4, C20orf203, LIFR, HLF, UBE2J1, EFNB3, ADGRV1, TCEA1, SAMD4A, DICER1, DDX21, PCID2, ECI2, MAGIX, CABP1, SFPQ, ARHGAP24, AQP10, FBXO22,
GTF3C1, SNRNP27, STON2, UMPS, CALHM4, GNPDA1, PEX14, CHCHD10, ATRX, TENT4B, TBP, EYA3, RNF121, GAS2L1, WDR36, TBC1D25, SNRPD3, CCDC88A, VPS25, ZNF383, SLC71A2, CES2, DBP, PSMD8, INTS3,
HSPA1B, CRACDL, EIF2D, NPRL3, CFAP69, ZNF461, XPNPEP3, PTTG1IP, ZNF443, GLCE, CRABP2, PLCD4, CNIH2, GPBP1L1, C6orf120, HOXC4, PARN, MED16, ZNF572, SLC7A7, NUDT5, PHKG1, GLG1, C6orf89, SUPT3H,
CENPI, SMARCD3, CHPF2, BTAF1, TMEM44, PITPNM2, BNIP1, TNK2, GPD2, AZI2, DMGDH, CACNG8, NOG, DZIP1, MARS1, GTF2H4, BAIAP2, RASGEF1B, NMT1, ZNF740, DOK1, ANKRD34B, ATPAF1, EPHA4, BBS4,
BLOC1S5, AIRIM, ADA, BOC, PDGFRL, RC3H1, GAB1, MRPL54, UBC, APBA3, RPS27A, SMG7, MLLT1, FTCD, SNX10, PHRF1, IFTAP, SOD1, PNN, KCTD11, AKAP11, SNX18, ASCC1, HS2ST1, MANBA,
BCL2L1, ESCO2, RAB11FIP2, RBM45, TMEM208, CERS5, STMP1, ANKH, IGLV9-49, NOL8, TXNDC11, STIM2, FERRY3, SMIM43, KDSR, TRAPPC12, PGS1, VPS50, CACNA2D4, NCAPH, EXOSC6, ZSCAN25, GSR, DHX33, MYB,
MYO5C, PSMG3, TMEM45A, OGFOD2, EFTUD2, GGT1, LRRC28, EP400, ACOT13, REV3L, UNC13A, ADAP2, MTMR10, SF3B4, PTK6, PHF21B, PPARA, PELP1, CCNDBP1, PIN4, DRC12, FDFT1, EIF2S3, BBS1, SLC6A2,
PPP2R1A, ZNF300, PYGB, TRIM41, PRDM4, RAB8A, CPVL, EME1, ANKRD28, USP44, DRG1, RPL26L1, CCDC138, USP18, TAF9, ZSCAN5A, OLFML3, TIAM2, MB, ABCC4, CASP6, DYRK1B, SHCBP1, PHF21A, DENND6A,
TOP2A, ARIH2OS, TBC1D5, HEXIM1, SRPX, CCDC97, RPGRIP1L, SLC38A9, YES1, AARSD1, CIB2, TSSK6, IDH1, TMEM170A, ZC3H13, SNX3, CMBL, HTR7, MAPK14, IARS2, LY6K, DYNC2I1, SGK3, CYP4V2, RBM15B,
LZTS2, ZZZ3, ST6GALNAC5, RAB11A, DSN1, ATP8B3, DCP2, PTPRB, TOR1A, AGK, NR2C2AP, ABCB6, IQGAP3, AKR1A1, JADE2, ENTR1, PBLD, F2RL1, NMD3, FBXL8, ENSA, ZNF501, SLC13A4, FAM110A, GCDH,
METTL2A, RPAP3, NKX2-2, AGBL5, LNX1, ELOA2, TEP1, MTMR12, HS3ST2, PTPRF, IGLV1-36, NTRK2, MYEF2, CTDSP2, KIF13A, UPK3BL1, PGF, RAB21, TULP4, PLAUR, RRS1, NUDCD2, PHKG2, MMUT, PTBP3,
ELAVL2, CEP250, DDX24, EI24, SLC14A2, ARHGAP21, PCK1, FBXO34, NSRP1, CNTN2, DECR2, ALG10, SCAND3, PRRC2C, PYURF, GINS3, SLFN11, HARS1, PRIMPOL, SLC30A6, MYOF, GLOD4, SPIDR, GDE1, SLC38A6,
DNM2, PJA2, PDE8A, ZNF181, KBTBD2, NIFK, AMBN, CDC37, GLRB, BBIP1, GFI1B, RBPMS, KBTBD3, CDV3, LIX1L, TSC22D4, MED12, DBF4, CCDC62, CILK1, OTUD1, CYB561A3, LSM1, FANCD2, SLC35F3,
S100A10, WDR53, NDUFS7, ACP2, PCGF5, ADGRF5, ALPK1, DNAJB11, SSNA1, DAPK3, ZNF582, PLGRKT, NHP2, ZNF780A, PRRT3, AAK1, PDGFD, E2F7, PDAP1, COMMD5, SPTLC2, NAPRT, SDC2, TGIF2, UBOX5,
PLD1, SP110, DCP1B, NIPA2, PPM1H, IGSF9B, SDCBP2, MED6, UGDH, RNF43, CEP131, SERP1, UAP1L1, NOXA1, THAP10, STPG2, H2BC15, LHFPL6, DALRD3, TUBB, ARPC2, CITED2, IL34, SPATA20, SVBP,
NUPR1, PIP4K2B, PDIA5, MFN1, COA3, TMEM105, CHCHD6, STOML1, AP3D1, FNDC11, SMAD7, LYST, KCNIP2, TIPRL, TRAV13-2, IKZF2, DNTTIP1, ZNF239, BIRC5, H2BC26, CPD, TLCD3B, CCDC9B, RER1, RBM17,
EPHB6, GRIN2C, UTP14A, TBCB, SEPTIN9, FAM227B, NDUFB7, GLRX, HID1, ATP5MF, VAV3, LYPD5, NELFA, DYNLT2B, RND1, KIF26A, HDGF, MEPCE, MBD6, EEF1D, ADAT1, MARVELD3, SBNO1, VAMP4, EGLN3,
HOXA13, CNBD2, ATG16L2, PDLIM5, MGARP, VCPIP1, WNT5A, ZNF778, METTL9, RIBC1, EIF4ENIF1, GTF3C5, DMAC2, CHRNA5, CEP57L1, SS18L2, GSK3B, KIF21A, SYNJ2BP, EFNB1, LCA5, RPL11, SELENOP, ACVR2A, PANX1,
PTEN, OSMR, RILP, ANKS3, FGF21, KIAA0319, C17orf75, HOXA5, RABGAP1L, STX16, MARCHF8, TIAM1, RALGPS2, CAGE1, SENP5, CHGB, NPY1R, MYO6, SLFNL1, PTX3, KBTBD4, IFT80, TRIM33, SEC22C, TACO1,
MFAP1, CHN1, GGT7, TDRD10, NPTN, EMP2, TRIP4, HTR1A, PRPF40A, AUTS2, MVB12A, SUPT5H, PGAP3, ZDHHC23, ARL2BP, FBXO46, RABAC1, GFRA1, DUS2, S100A11, JRK, LGALS14, CCNE1, SYNE1, PPEF1,
HAPLN1, FBXO9, USP30, DMC1, CBX2, LHX2, PNISR, PSMG4, CXCL6, UBE2G1, PRR15, PTPN12, CACNB3, TNNC2, ZNF345, WDR62, BRD8, COX15, SIRPA, ZKSCAN1, ZPR1, SSU72, BORCS8, ZNF625, CDK17,
RCCD1, KLHDC3, DEK, TIGD6, RPRD2, SMAD6, FAXDC2, PMAIP1, DSTN, PSIP1, RPL28, ASPM, ZNF704, ENPEP, EIF2S2, PIPOX, POM121, CENPU, NR5A2, RPP30, EIF2B5, WFDC3, SH2D5, NUDT17, CACNB1,
WBP2, ACTA2, RPL18, SUMF1, RDH10, ISG15, ANXA6, CHRNA7, KLHDC2, HSF2, FOSB, GCNT2, NT5M, LMAN2, PPP6R2, RGS9BP, TPX2, MTF1, RAMAC, ATL1, CPEB2, RPS15A, BCL9L, ST8SIA1, UBB,
CCDC24, RPIA, RALB, SNRPB2, CIRBP, TSPYL4, PJA1, IGDCC4, RPL35, POGLUT2, SNX1, ANKRD6, KCNQ2, GATA2, SPTBN4, ELAVL1, COL4A6, ESRP2, TCTN3, IL6R, CDNF, ALAD, MOCS2, CAD, ZIK1,
DOP1B, PAIP1, SRRM3, MAT2A, TCF7, EIPR1, MASP1, ZNF217, HYI, CINP, ENKD1, YOD1, MOSPD1, BRI3BP, PPP1R14C, PPIL6, ERMP1, TGFBI, JAZF1, SHLD3, PCMTD2, CNOT10, TIMM8B, MED12L, HES6,
AKNA, C1orf198, MOCS3, INTS5, EIF3M, ZNF749, TMED3, MAP2K6, DNA2, SLC22A5, POLD1, FBXO25, LPP, ARFGAP2, ITCH, PSMA5, GAPVD1, GOPC, CCP110, RAP2A, MAN2B2, RALY, ATXN2, BCAT2, RASGRP2,
TATDN3, GPX1, MAZ, SCP2, PDCD2L, LRRC47, PABPC1L, SNCB, MRPL16, HASPIN, SDR39U1, HOXB5, ZNF524, SLC31A2, DNAJA3, SLC1A3, DOC2A, AAR2, NPW, XRCC5, SMCHD1, GEMIN5, ALG3, TAF1, PYCR2,
PRKG1, ZHX1-C8orf76, MFHAS1, SIM2, COPS8, TPM3, DTL, TSKU, GREB1L, ZNHIT3, C4orf54, RIPPLY2, PSMD9, AP1G1, DRD4, TBL1XR1, TMEM9, TTC19, CCNA2, C17orf67, PEX6, GTF2B, ING2, WLS, STRA6,
PPM1L, MDS2, PCNX2, SRCAP, LMF2, VPS11, METTL3, SYNGR2, WDR13, SNX33, GAREM1, EXOC7, ZNF771, ABHD16A, FLACC1, GOT1, GPN1, SLC25A19, HACD2, HIVEP3, MAB21L3, POC1A, HNRNPUL2, ANXA5, RASSF4,
RAB5A, PEX3, CARMIL1, CIROP, ZNF550, STAT3, SF3B5, LEF1, HUS1, MEF2C, SLC35B4, ARL5B, ETV2, SYTL1, UHRF1, MVD, THRAP3, NUSAP1, SPOCD1, SCG2, NOL3, BATF2, MTRES1, CDK20, SLC9A6,
PHF14, RAB11FIP5, DPH1, SUSD1, TEX14, PHB1, ENDOV, PLEKHJ1, PPARGC1B, AMBRA1, STRN, MRPS15, CTDNEP1, TRA2A, DPP9, DAZAP1, LSM14A, USP45, SAR1B, SLC25A37, ZBTB37, CREG1, LRIG3, SCRN3, ZSCAN31,
TMED4, DDRGK1, FOXF1, SMARCAD1, SGSM3, FZD9, C8orf34, FLT3LG, FAT3, PFDN5, KTI12, ZNF786, NOL12, TSPAN31, OTUD4, H2AX, AKAP8, TLL2, TMTC3, PXMP2, PDE2A, PET100, DHDH, ZNF596, ZNF354A,
GUCY1B1, SKP2, APEH, SOX6, TRADD, FAM13C, ARPIN, ARAP1, NFYC, CHAMP1, MYO9B, PARP1, DCAF8, ERICH1, FZD1, CDKN2AIP, MTCL2, RAB5B, COMMD3, KDM6A, VASH2, KCNIP3, AHSA2P, DZIP1L, CREB5,
EVA1C, DDX39B, C1orf53, DPH5, ALKBH1, LMCD1, NKAPD1, TLDC2, ZNF688, ASAP2, PF4, RNF130, TRMT6, LY6G6D, TMEM91, SLCO2A1, SPATA31G1, ZDHHC1, OXR1, GTSF1, SORBS1, STOML2, LMNTD1, HOXC10, ADARB1,
GTF3C2, RAB5C, DEPP1, PGM1, PSMC2, PRICKLE1, ATG4B, ZNF567, YIPF3, CCDC88B, AHRR, LRRC61, AASDHPPT, C1orf216, HMGXB3, ZNF177, NVL, PLCH1, VHL, GEMIN6, FAM149B1, WDR90, SPRING, MAP3K8, SH2D6,
PRSS27, FAM24B, U2AF1L4, SEC61A2, ATP6V1G2-DDX39B, UNC50, ITK, TRMT1, KLK10, SCAI, EFCAB10, OLFM1, SLC35A2, ZFPL1, PYCR3, PLCE1, RAD50, TJAP1, LRRC37B, SYNE2, CDHR4, PDCD11, RPS12, COA7, HNRNPH1,
ADAR, CEP89, ANKRD44, COTL1, KANSL1, SMO, SNX14, TUBGCP2, RHOC, RPS11, PCSK2, UQCC5, TP53BP2, TMEM184C, HACD1, TPD52L2, TMEM147, ISOC1, SIRT7, BANP, BLOC1S5-TXNDC5, FAM241A, MYL12B, SMC4, SGO2,
CC2D1A, CHRNB1, SP6, MKNK1, ADORA2B, SLC2A11, SOHLH2, SLC22A11, ZNF584, TREX1, MSH5, EDC4, HMGB2, HSD17B4, TSACC, GIPC1, ID1, MICAL3, C6orf136, RRM2B, CAPN10, AURKAIP1, HEBP2, CDC23, EWSR1,
IL23A, TEX22, COL19A1, IQCH, PI4K2A, PSME3IP1, TRIM37, TMEM150C, SAMD14, NECAP2, TRIM32, LGALS1, BAG4, FHIT, ELMOD3, PSTK, GABARAP, TFAM, SLC25A36, OCC1, ITGA4, SLC35A1, MCRIP2, PMM1, RPF2,
YTHDF3, NACC1, NCBP2AS2, GTF2A1, CBR4, SVOP, GPR180, SNAP23, FUNDC2, EPB41L3, RMND5A, MGRN1, RPS17, ZNF800, ACADM, DNER, CSRNP2, CFAP418, PRPF8, SRRM2, CEP78, MUL1, ASNSD1, TFDP1, CNKSR3,
MOGS, NDUFC2, ZNF408, ADAMTS17, PRKAR1A, EXD1, RAD18, GPCPD1, PLCD1, KCTD5, CIAO1, BLOC1S1, SPAG16, SFSWAP, PLEC, CORO2A, CPSF3, GINS4, WDHD1, ZBTB6, SGK1, C18orf32, EPB41, CNP, CCR5,
CCDC137, ASAH1, PRICKLE2, ZNFX1, AP5M1, MFN2, DNAL4, SLC1A4, SSH1, KCNH1, ADCK1, HSPA12A, PKMYT1, MPP2, OAF, SLC37A1, ALKBH5, NFKBIZ, SYNJ1, EIF4EBP2, QTRT2, SFMBT2, ZFP1, TM7SF3, COA1,
ATM, LRIF1, LHPP, AKT3, ARHGEF11, KEAP1, ZC3H12A, SEC24A, ZNF776, E2F3, MAPT, CEP112, EEF1A1, CD58, RTEL1-TNFRSF6B, LCMT2, RAD51AP1, MRPL53, DHCR7, TMEM50A, PLD3, CNN3, ZNF581, CHD7, PRPSAP2,
MYL6B, MRPS18A, CLN8, PSORS1C1, ZSCAN30, CRELD1, MAST4, MPHOSPH6, PAK2, PDZD2, ZNF805, INO80, BASP1, LMO7DN, NOS3, CCDC163, RNPC3, BPGM, MAP7, SLC12A9, NID2, TRIM45, RNF25, PMPCB, RNF187,
SLC35A3, SEMA3B, FGL1, KIF14, CD274, DFFA, NUDT9, MAP2K2, PPHLN1, SPPL2B, CFAP61, GPR137, TMEM242, KIF23, TAS1R1, MAK16, STX3, CLSTN1, CTNND1, EZR, TAOK1, ARPIN-AP3S2, CTRL, MECOM, DNM1L,
ZC3H11A, SNRPD1, XRCC6, KPTN, ORMDL2, PRPF38B, HMGA1, ARHGAP11B, RNF38, METTL8, MAML3, ZFAND5, DMTF1, FBL, PNKP, C1orf159, TUFT1, NOXO1, AMDHD2, SOCS4, TMEM82, MARCHF4, CENPP, ROBO1, ZC3H15,
NASP, ZNF284, CHSY1, ZNF586, PORCN, CBLN1, CDCA7L, INO80B, G6PD, CRYGS, MIX23, TSR3, ENPP4, BYSL, TRPM3, ZKSCAN3, PTPN14, TNFAIP2, EFNA1, RBSN, SLC6A15, REX1BD, ZNF770, E2F6, VPS37B,
CYP1B1, TMEM116, ZNF566, SLC39A8, PSPH, AKIRIN2, PPIE, DISP1, PSMD2, BSCL2, ZNF256, ATG101, CATSPERG, RPS5, P3H3, PLAA, ERVK3-1, FADS2, USP8, CFAP73, CAPN7, PCED1A, WARS2, RRP9, DDIT4,
RHBDD3, CHCHD1, GATAD2B, CPSF2, VSNL1, GOLT1B, PRMT5, ALKBH3, DNAJC25-GNG10, PHB2, ZNF236, LCMT1, TCERG1, SARS2, ARL6, N4BP2L2, AP5B1, TMC7, XPO6, LGR4, SUB1, RBBP8, DYNLRB2, FANCI, STRIP1,
RUVBL2, TTC23, TRIM27, RIOK1, IRF2, ZNF511, PRPF38A, ZNF506, BNC2, GARS1, RCC1, KIF3B, HMBS, GCHFR, ERP44, CHMP5, RNF20, CES3, LRRFIP2, VPS54, ZNF792, MAP1S, GAPDH, CCNY, ZNF18,
RNASEH2A, PDCD7, NEIL2, TRUB1, KAT6B, ASH1L, HMG20A, NECTIN4, HEATR1, WBP1L, SLC35E1, GLMP, CD9, TNFAIP1, THAP7, STRIP2, KAT6A, MEX3C, C7orf25, ARFGAP1, OIP5, CISD3, GPNMB, GPR155, ANKRD18A,
PAMR1, BCDIN3D, MRPL30, NACC2, HTR3B, SPX, NDUFAB1, CAB39, SP1, PLAAT3, CETN3, MBD3L1, NKX3-2, RNF14, SLC25A10, ADPRS, ARCN1, MED20, IQGAP2, DCAF5, FLT4, RPL29, EIF4E3, ZNF254, ABHD12,
ZCCHC9, BCL3, CST3, RFC5, RBM7, EEF1E1-BLOC1S5, LOC102723971, FCRLA, DLG3, SERPINE2, ZBTB10, CUL1, POLR3B, HACL2, ATF7IP, ERCC6L2, PMS1, EMC9, DDX41, IGF1R, KIF17, KBTBD6, PARP6, SMIM15, BFSP1,
TCF25, CRYBG3, ZFYVE27, VMP1, BRPF1, MCAT, SPEN, KIZ, MOV10L1, INTS10, PDPN, XIAP, FKBP4, CD8A, RTN2, DEAF1, NLRP1, ZNF91, SPTAN1, TRAPPC10, HOXD3, PPWD1, PTPRK, LRFN2, ZNF594,
CASZ1, APBB2, MASTL, KLC1, HPF1, PTPN4, RMP64, WDR55, PPP1R35, AGL, ZNF219, ARHGAP15, SERF2, DAP3, ANK2, RPL7, BTK, AAMDC, RIC8B, SUPT7L, LCN2, ATP6V1A, ARHGEF10, NSMAF, OARD1,
COCH, COP1, PTP4A2, ADK, PSMA6, ATRIP, THBS1, CYP51A1, SENP2, FRG1, IFT81, CAB39L, GSE1, UBR1, TRIM23, TOE1, PIK3R4, UFD1, PRDM1, MARCKS, NDUFAF5, MLEC, LHX1, DYNC1I1, TMOD2,
CDKAL1, COMMD7, DDX19A, HNRNPAB, FIGNL1, RCOR1, TEFM, LZTR1, FZD2, USP36, ANKRD13C-DT, IFNGR1, DYNLT3, CACNB2, MAP4K5, HMGCS1, ELL, NUAK1, PYROXD2, MED15, SETD6, GNAI1, URB2, PMM2, PLAT,
SLC30A9, VSTM2L, STIP1, RAB26, PEX2, TMEM68, BAX, PDZRN3, RPL15, TANC1, B9D1, CNIH4, USP42, USP16, WDR11, PGBD1, BROX, SUGT1, PSD3, EIF4G2, PPP4R3A, VARS1, SCYL3, BARX2, MCC,
DPYSL3, C3orf49, ZNF354C, ALKBH6, UBE2G2, TSC2, TMBIM6, ATRNL1, SPEF1, CNGA1, SCARA5, BRD9, GALNT3, ERO1A, FPGT, CRTAM, DIAPH1, BBS5, ATP2C1, SDK2, SYT1, CDC42SE2, EIF5A, SLCO3A1, TBCCD1,
EXOC2, WASHC4, SLC27A1, DGKH, SNX6, ZNF16, TOB2, EIF4E1B, C2orf76, KCNJ2, SNX21, RNF113A, TIMP3, RBX1, SYK, NFKBIB, PTPRN, SLC35B3, RGCC, PSMB6, TMEM250, MRPL40, CBX4, CCNI, FAM174A,
EFCAB14, TRIM35, GCNT1, HSPE1-MOB4, FGL2, FMNL3, EIF4A1, SRGAP1, CTAGE1, HOXC5, BDKRB2, LONP2, AAAS, HAUS7, NAT10, MRPL19, CDK2, GNB1, DUS1L, PBX1, FZR1, CABYR, TMEM52, RHOBTB3, SLBP,
PRAME, MUCL1, R3HCC1L, ALDH1A2, HOXD8, MBOAT1, NXT1, BOD1L1, RPL7L1, ANKRD27, TMCO4, ADAMTS19, GYS1, TNNT1, ZNF436, FXN, EID2B, BRAF, VPS16, SLC25A35, RNASE4, CA11, H2AC12, CLHC1, NDUFA1,
MXRA7, SCRN1, ZDHHC4, LXN, AKAP1, LENG1, IDH3B, IDE, PARP4, QNG1, MAF1, RBMX, ARL14EP, CLPX, TMUB2, EIF5A2, COL24A1, SNCA, NEURL1, MTAP, FMNL1, WDR81, ACTL6A, CLDND1, BRK1,
OGT, ZNF568, PRCC, DCAKD, SMG5, ARL4A, MGAT5, ABRACL, PAIP2, TMX1, EIF3E, MCM8, STAMBPL1, FRMD4A, LIMA1, MED26, SLC38A2, RETSAT, SORBS3, PTCD2, ALS2, MERTK, ASF1B, EFNB2, UFL1,
HNRNPA3, HUNK, ANKRD24, LRRC8A, C22orf23, SLC35B1, KIAA1586, MKRN3, ZBBX, AKAP10, USP54, PGBD4, ITGB3, PLEKHH1, CPEB1, TRAPPC8, MRPL38, RRP12, PIGQ, ARSB, CDC40, KIFC1, GNL1, IMPG1, MRPS25,
ZCCHC12, VSIG10, MIB1, PDZD7, TMED9, NUDT1, ZNF850, CYB5R2, TMEM268, CDIPT, NCAPG2, KLRC4-KLRK1, DUSP16, RAB40C, NKAIN2, CTSH, XPR1, SAXO6, ODF2L, ZDHHC17, KIFBP, IFT57, ARHGEF28, HDAC2, MDM4,
NUMBL, WDR46, AGTPBP1, NEIL1, HEY2, TMEM106C, STMND1, TOMM40, DCDC2, CAP2, ZNF235, CHML, ATP6V1E2, TIMM17B, PA2G4, FAAP100, CYTH3, NUCB1, CLK3, TRAPPC3, WDR45B, BMF, DENND1B, TMLHE, SOD2,
SCG5, GATAD1, UBE2O, CEMIP, CEBPG, IGHMBP2, TICRR, SLK, ATG2B, GNL3, MBIP, DCP1A, PGM2L1, GTPBP10, SLTM, FANCC, TMCC2, WDR70, WDR93, ZNF451, CCNB1, ZCWPW2, VPS37A, RGS16, CLYBL,
CUEDC1, NUDT4B, PEAK1, SCD, IL4R, SAPCD2, TBX2, ARV1, INPP4B, ASTN2, NAA16, SPAG5, PRKRIP1, CDK6, RPUSD3, ADAM10, CNTROB, TRAF4, FREM2, MKRN2, PPP2R5E, WASF1, ZHX1, RNF138, TMEM167A,
ALG12, ARHGAP5, KNSTRN, TSPAN3, ANKRD13A, PDCL3, HNRNPA1, MMP2, TXNDC9, LOC102724159, CDC27, NSA2, HECTD2, CSAD, PBXIP1, ACAD10, PELO, HEXD, ECHDC2, RPA1, TBC1D1, METTL18, RGS7, TOP3B, ELSPBP1,
XPO1, ABLIM3, KPNA3, IBTK, GASK1A, METTL14, TAF5, EPC1, ARHGEF38, MCOLN1, ITGB8, TMEM121B, ADRA1D, ENOSF1, PRKRA, POLR1G, ATAD5, GRWD1, ASH2L, CNPY3, PAXBP1, RAP1B, ZNF10, PEDS1-UBE2V1, ATP6V1G1,
UBE2F, SYS1-DBNDD2, GH1, DUS3L, NALCN, TMEM38A, NSFL1C, CSNK1G2, NPAS2, STKLD1, CORO7, VPS8, TBC1D19, PI4KB, FAM193B, PRDM10, NIPAL3, CAPZA2, CALU, RPL27, AGPAT2, ASCC2, BCAR3, RRAS2, RPS6,
ESYT2, NECTIN2, DDX50, F11R, MGAT1, CCDC8, ATP5IF1, SULT2B1, C10orf90, NEDD4L, IMPA2, ABHD14B, TNPO1, MTA2, SPINT2, ZNF616, NCAM1, MICAL2, RNF217, CUL4A, CKS1B, H1-0, PLSCR3, KHDRBS3, CLTCL1,
FANCG, UBLCP1, WNT2B, FAM156A, POGZ, FHL1, STRADA, ATP13A3, ANKRD36, B3GALT5, SEC31A, RPL8, TPBG, TMEM59, GPR21, LYRM9, AHCYL1, TBC1D12, CTU2, IFIH1, RABGAP1, ARPC4, SKI, SSTR5, ZNF322,
ZNF790, EXOSC5, WDR44, PXDC1, TSLIG3A, CALR3, VDAC1, INIP, TAMM41, RAB1A, KBTBD7, PPIP5K2, ZDHHC5, PRDX3, UROD, TNRC6A, CD276, METTL23, MESD, NXT2, UBAP2, ZNF285, GFUS, ANKMY1, FBXL12,
TSC22D3, C6orf58, LRP2BP, FASTKD4, SLC35G1, GLS2, CCDC196, PGBD5, FAM168A, TIRAP, ANKRD2, PLXNA2, EPHA7, GATA3, SLC25A27, TRDMT1, ATOX1, TMEM230, NICN1, HARS2, CPSF6, DAZAP2, SLC27A3, SPEF2, FBLN1,
RELA, PRELID3A, PEX5, PIWIL2, BAG6, PREP, EFNA3, PRKDC, NMNAT1, TET1, PRKCH, TNNI3K, TROAP, SDHD, PTBP1, RUNDC1, PDXDC1, POLE4, STYXL1, JAGN1, ZNF222, C1orf74, LIX1, TDRD7, TMA16,
KLF11, HMBOX1, BPTF, H2BC18, CENPW, LCORL, CCND3, CCDC33, CFAP299, CCZ1B, RNF185, OSBPL1A, PFDN4, GARRE1, ZNF346, NOL11, GOLPH3L, NELL2, SLC38A10, MANBAL, NRDC, UBQLN2, TRPC4, MBD1, AP1G2,
TGFB3, ELAC1, DNAJC5B, GNAL, C2CD5, PTGR2, ATRAID, MAGI2, ZC3H18, MRS2, EIF2B3, DPY30, FBXO27, MEIS2, EARS2, CHIT1, APOBEC3C, SLC25A51, DKC1, CAMKK2, ARMC7, DNAJC2, UPP1, FNBP4, PTRHD1,
TIMM10, MAST2, CYCS, SLC39A14, ALOXE3, PLOD2, METTL26, FCHSD2, NEMP2, CAPNS1, ZRANB2, TOMM40L, ZNF646, SRP9, UBE2Q1, KLHL9, ZNF350, MYOM3, PSMB7, PHYKPL, MCRIP1, LRRC59, MKRN1, ZDHHC6, TPM1,
OTUB2, GAD1, WDR91, BICDL2, DCLRE1A, POLL, NUDT22, EBF3, CTTNBP2, HSP90AB1, CD24, ITPR2, SRFBP1, RSPRY1, LPIN3, SLC4A4, TRIP10, ATP5MC2, LIG1, CAV1, SELENOH, SPPL2A, TRMT1L, TEC, MAP1LC3B,
SH2B3, NCOA4, AP3S1, HTD2, SPATA17, CDC6, ADCY6, SCLT1, VDR, GRAMD1B, MICU2, CRTAP, ANLN, RASGRP4, HR, RND3, GPS2, PDK1, ZFYVE16, FBXO16, RPL10A, NEBL, GLA, PCBP1, MAPK7,
SPAG1, CENPS, VTI1A, RPRML, HHEX, THNSL1, HYLS1, PDCD2, SLC15A4, PTGER4, LHX4, ZNF8, ZNF830, MRO, SULT6B1, LRRC37A3, MINPP1, SLC4A2, GRK4, PRR11, TPP2, ABCB9, PTAR1, UQCC3, HDHD5,
ZNRF2, ZNF707, PARP12, ARL14EPL, MALSU1, YBX3, SZRD1, RNF227, DDR2, KCTD16, PPP1R3B, PPP1R13L, DLC1, MED23, CA2, C11orf71, MYCBP2, TZMP1, ADAMDEC1, C2orf92, SLC12A6, SLC22A15, SEC16B, NEDD4, IGFLR1,
TMPPE, SLC5A6, GCH1, STAT1, C6orf141, PITX2, MYL12A, PLEKHG5, PSMG1, ZNF229, OSR2, PEX26, NME4, IRF2BP1, DIP2B, UBE3D, GTPBP3, PIK3AP1, SLC35E2B, PRSS16, DNAJC12, DIP2A, ARMC8, MAN2C1, GNG8,
PRDM15, SETD1A, PITX1, NCOA2, RNF213, UBE4B, CREBL2, TRIB1, QARS1, FUNDC1, ST8SIA4, PUSL1, SLC19A1, MIER1, ITPKC, CWC15, LINGO1, TVP23C, TTC4, ZBTB22, ATP1B3, CXXC5, EGR3, NIPBL, COL6A5,
RABEP1, IL20, NHLRC4, CREB3L4, PPP1R2, ZNF615, WSCD1, CECR2, CKAP2, MED4, PTPN21, IL12A, ZNF474, TOP2B, ZNF573, SH3RF2, MYOCD, HHAT, CLPTM1L, ENGASE, CPNE8, CYP2E1, PGAP1, RBCK1, HDAC7,
RNPEP, BSG, TENT5A, TMEM79, TAF4, ADGRA2, SUCO, TIMP1, RPS10-NUDT3, P3H4, PFDN1, SKIC2, C11orf52, VAC14, ANTXR2, SYDE1, LAMA3, GLB1L, ACSF3, CCDC159, TBCK, OSTM1, CSDC2, TNFAIP8, ZC3H12C,
CTC1, FAM174B, SPACA5, TRAPPC14, C3orf80, INO80B-WBP1, NKTR, IMPG2, LTK, SUN1, PREPL, MUS81, SIK2, TMEM63A, NSL1, CEPT1, WRNIP1, BCL2L15, AGO3, H2AC25, DPF1, MYSM1, ANKRD26, HMMR, RGS2,
ACVR1B, POLR3F, ETFDH, EIF4E2, PDPK1, RBMXL1, CUL4B, RFX1, ATF7-NPFF, ATG5, SYT4, NAALAD2, SMAD1, MPP7, NCAPD2, FIBP, PEBP4, FBXO10, ADRA1A, RRP1, HAT1, PRUNE2, CDC5L, CBLN2, FAAP24,
RACGAP1, TMSB10, CASP2, WDR41, MEF2B, TGFB1, PSMB1, TAFA2, TRIP13, COX17, CENPV, UBE2E1, SEC63, MCM3, TBC1D8B, PANK3, MAP1B, TLR3, CLCC1, ZNF880, MMACHC, SRSF11, ITPR1, RACK1, KLC4,
POLR1E, ANXA3, GRHL3, PI4KA, USF1, HYCC2, APOL2, DNAJC13, GTPBP4, DDX5, ACBD4, PSMB4, CELF2, BRSK2, STAT6, STX4, USP49, TAGLN2, DNAH14, CTSA, RC3H2, GABPB1, DACH1, CMTR2, CXorf66,
GEM, TAPT1, RNASEH2C, COX7A2, CBX6, CCT6B, CCT2, ZFP30, MDH1, KRT80, STK33, ABHD11, SSR2, LRP11, GNG4, RNF115, EMC3, SET, LST1, SNUPN, CEACAM19, PITPNM1, STX7, CCDC177, HEMK1,
FOXJ3, PHF20, DLG2, ACTB, SETD4, TCF4, TCTN1, GDPGP1, VAMP7, RHOG, ZFC3H1, TRMT2A, TMEM161B, PPA2, ACADL, ETNK1, CP, ZNF708, PIK3IP1, VPS33B, TYRO3, ZNF585B, PPP2R5C, ACTR3C, ETNPPL,
RMI1, MORC3, PARG, MOB3C, TRABD2A, EXD3, OGFOD3, TXLNB, H2BC21, BLM, GALK1, IDH3A, DYM, KLF15, MTA1, IFT56, PPAN, MED10, CADPS2, TNKS, STAT2, SMARCD1, BTRC, CCDC134, TOP3A,
FBXL19, RNF26, FBXO30, TXNDC12, THEM4, AP2S1, CANT1, TRPT1, SLC26A6, CHTF18, STYK1, WDR83OS, NR2F1, PCCA, AFF4, NDEL1, MYO19, FAM114A2, SIRAL2, GALNT5, GFM2, CNNM2, INKA2, DEF8, LRRC71,
TUBGCP6, ARPP19, EEF2K, APOBEC3H, CNIH1, VPS33A, LY6G5C, MED27, GIPC2, RMND1, FAM8A1, TBC1D9, ROBO2, ZNF212, PFAS, C10orf67, MAPK10, ZNF337, FAM184A, TFB2M, KNTC1, RNF169, WDR5, MGST3, GPX4,
ASPH, GRAMD1A, ULBP1, NPPB, MARCHF2, STARD10, ARG2, CLSPN, INTS2, ZCRB1, SP2, TAP1, MOB3B, KRT23, DNAJB12, C1QTNF6, AQP4, STING1, ZYG11B, PKM, KIAA0513, MTR, SNAP47, LAMB3, PIGC,
IGBP1, ISYNA1, DAAM2, ZNF783, HSD11B1L, BUB1B, CLPB, SELENOI, RHOT2, LAMTOR3, SKP1, PPM1A, MND1, TMEM120B, KIF11, PNP, IFT70A, DIMT1, SLC60A2, BCS1L, BOD1, STK10, AK6, SLC6A12, DRD2,
HIPK1, RITA1, VPS26C, ZNF668, NEURL1B, RNF41, SEC11A, USP48, DNAJB14, CCR10, GART, ARL3, COA4, IK, LIAS, PDCD6IP, CYTH2, MCM10, ADCK5, DTX3, PTPRA, DVL3, TAF1D, ANKRD10, DONSON,
E4F1, DCBLD2, CCDC38, HSPA14, CASP9, RBAK, BTF3, MNT, SSR1, SCAMP5, TAB2, DNAAF8, TCEANC2, CNIH3, RBM14, ALDH9A1, TTC39A, TRIM52, H1-10, SEC22A, LRRC52, PALMD, OPN3, MLLT10, MYCL,
SMCR8, SLC16A4, SRSF5, CALM3, ARMC6, PCK2, BFAR, FAM151B, WDR25, SEZ6L2, LTBP4, TRAV40, MCOLN3, DHX32
